Organism: Gallus gallus
Source: Gene Ontology annotations
Aspect: cellular component
Evidence codes: IEA electronic annotation

Genes annotated directly: located in, IEA (5):
GFAP, PINK1, SLC7A11, SYT4, SLC1A2

Further genes annotated to more specific terms (3):
HEPACAM MLC1 ADGRG1

GO term: astrocyte projection
A prolongation or process extending from the soma of an astrocyte and wrapping around neurons.
Identifier: GO:0097449
Synonyms: astrocyte process
Parent terms: is a glial cell projection
Child terms with annotated genes: astrocyte end-foot (4)
